kinase activity
Aspergillus nidulans FGSC A4, Gene Ontology annotations

Catalysis of the transfer of a phosphate group, usually from ATP, to a substrate molecule.

Identifier: GO:0016301
Synonyms: phosphokinase activity
Parent terms: is a transferase activity, transferring phosphorus-containing groups
Child terms with annotated genes: lipid kinase activity (8); NAD+ kinase activity (2); acetylglutamate kinase activity (1); adenylylsulfate kinase activity (2); choline kinase activity (1); dephospho-CoA kinase activity (7); dolichol kinase activity (1); ethanolamine kinase activity (2); glycerol kinase activity (2); glycerone kinase activity (1); hydroxyethylthiazole kinase activity (1); mevalonate kinase activity (1); pantothenate kinase activity (1); phosphoglycerate kinase activity (1); phosphomevalonate kinase activity (1); protein kinase activity (130); shikimate kinase activity (1); pyridoxal kinase activity (1); riboflavin kinase activity (1); acetate kinase activity (1); glycerate kinase activity (1); hydroxymethylpyrimidine kinase activity (1); phosphomethylpyrimidine kinase activity (1); polyphosphate kinase activity (1); pyruvate, water dikinase activity (1); carbohydrate kinase activity (15); amino acid kinase activity (3); nucleobase-containing compound kinase activity (15); NADH kinase activity (1); glycerate 2-kinase activity (1); gluconokinase activity (2); glucosamine kinase activity (1); triokinase activity (1); inositol phosphate kinase activity (4)
Aspect: molecular function
Evidence codes: IBA biological aspect of ancestor; IEA electronic annotation

Genes annotated directly (2):
- ANIA_10646 (putative fructosamine-3-kinase): enables, IBA
- ANIA_03499 (UPF0075 domain protein): enables, IBA

Genes annotated directly: enables, IEA (126):
AN4914, ANIA_00034, ANIA_00144, ANIA_00156, ANIA_00576, ANIA_00699, ANIA_00988, ANIA_01097, ANIA_01176, ANIA_01404, ANIA_01485, ANIA_01568, ANIA_01665, ANIA_01680, ANIA_01867, ANIA_02265, ANIA_02269, ANIA_02272, ANIA_02363, ANIA_02373, ANIA_02581, ANIA_02766, ANIA_02927, ANIA_02943, ANIA_03001,
ANIA_03065, ANIA_03102, ANIA_03110, ANIA_03214, ANIA_03450, ANIA_03641, ANIA_03916, ANIA_03946, ANIA_04113, ANIA_04189, ANIA_04279, ANIA_04447, ANIA_04483, ANIA_04536, ANIA_04563, ANIA_04709, ANIA_04717, ANIA_04818, ANIA_04935, ANIA_04936, ANIA_04957, ANIA_04980, ANIA_05211, ANIA_05494, ANIA_05529,
ANIA_05589, ANIA_05666, ANIA_05728, ANIA_05757, ANIA_05759, ANIA_05815, ANIA_05817, ANIA_05822, ANIA_05843, ANIA_05973, ANIA_06044, ANIA_06207, ANIA_06339, ANIA_06347, ANIA_06367, ANIA_06508, ANIA_06758, ANIA_06768, ANIA_06820, ANIA_06824, ANIA_06880, ANIA_06985, ANIA_07104, ANIA_07185, ANIA_07321,
ANIA_07471, ANIA_07502, ANIA_07537, ANIA_07563, ANIA_07572, ANIA_07678, ANIA_07695, ANIA_07737, ANIA_07945, ANIA_07986, ANIA_07995, ANIA_08190, ANIA_08261, ANIA_08751, ANIA_08827, ANIA_08830, ANIA_08836, ANIA_08837, ANIA_09048, ANIA_10019, ANIA_10054, ANIA_10188, ANIA_10193, ANIA_10325, ANIA_10515,
ANIA_10791, ANIA_10800, ANIA_11040, atrA, bck1, cpcC, fphA, imeB, ireA, kfsA, kin1, kin28, mpkB, nikA, pbsA, pkaA, pkcA, pkhB, plkA, schA, sskB, ste7, stt4, tel1, tor,
xkiA

Further genes annotated to more specific terms (85):
adk1, ANIA_00124, ANIA_00259, ANIA_00270, ANIA_00556, ANIA_00929, ANIA_01296, ANIA_01653, ANIA_01694, ANIA_01789, ANIA_01854, ANIA_02054, ANIA_02180, ANIA_02473, ANIA_02638, ANIA_03177, ANIA_03181, ANIA_03223, ANIA_03530, ANIA_03575, ANIA_03619, ANIA_04255, ANIA_05144, ANIA_05674, ANIA_05751,
ANIA_05797, ANIA_06192, ANIA_06363, ANIA_06943, ANIA_07123, ANIA_07666, ANIA_07754, ANIA_08213, ANIA_08443, ANIA_08843, ANIA_08859, ANIA_08860, ANIA_09302, ANIA_09446, ANIA_09461, ANIA_10082, ANIA_10156, ANIA_10196, ANIA_10462, ANIA_10472, ANIA_10637, ANIA_10762, ANIA_10824, ANIA_10844, ANIA_10869,
ANIA_10895, ANIA_10937, ANIA_11032, ANIA_11033, ANIA_11050, argEF, aromA, atg1, bud32, cbk1, clp1, cmkA, erg12, erg8, fmn1, fmp52, grc3, hxkA, mpkC, nimA, nimX, pgkA, ptkA, sakA, sC,
sD, sepH, snf4, ssn3, ste20, swoH, tcsA, tcsB, ura6, ypdA
